Organism: Rattus norvegicus
Source: Rat Genome Database disease ontology annotations
Evidence codes: IEP expression pattern

Genes annotated directly (1):
- Il6 (interleukin 6): IEP PMID:9566989

Disease: Ascorbic Acid Deficiency
A condition due to a dietary deficiency of ascorbic acid (vitamin C), characterized by malaise, lethargy, and weakness. As the disease progresses, joints, muscles, and subcutaneous tissues may become the sites of hemorrhage. Ascorbic acid deficiency frequently develops into SCURVY in young children fed unsupplemented cow's milk exclusively during their first year. It develops also commonly in chronic alcoholism. (Cecil Textbook of Medicine, 19th ed, p1177)
Identifier: DOID:9003737
Synonyms: Ascorbic Acid Deficiencies; Vitamin C Deficiencies; Vitamin C Deficiency
Parent terms: is a Avitaminosis
